Set: regulation of leukocyte activation
Species: Homo sapiens
Database: Harmonizome dataset GO Biological Process Annotations 2025
Description: Any process that modulates the frequency, rate, or extent of leukocyte activation. (Gene Ontology, GO_0002694)
Link: http://amigo.geneontology.org/amigo/term/GO:0002694
Set type: biological process
Association: gene-biological process associations from curated gene annotations
Measurement: association by literature curation

Genes (15):
CD200 CD74 GPER1 GPR137B LCK LYN MCUB MFHAS1 MYO18A PJA2 PLA2G10 PLA2G2A PLSCR1 S100A9 SHPK
